Phenotype: normal level of X-shaped replication intermediates
Species: Schizosaccharomyces pombe
Database: PomBase single-locus phenotype annotations
Description: A cell phenotype in which the level of X-shaped DNA replication intermediates is normal (i.e. indistinguishable from wild type). X-shaped intermediates may be formed by replication forks moving bidirectionally from outside the region, or by the increased formation or persistence of Holliday junctions or similar recombination intermediates.
Identifier: FYPO:0007249
Synonyms: normal level of X-shaped DNA replication intermediates; normal level of X-shaped replication intermediates during vegetative growth
Parent terms: is a normal vegetative phenotype

Genes whose perturbation gives this phenotype (4):
- cds1 (replication checkpoint kinase cds1): cds1delta (deletion, gel electrophoresis) PMID:15367656
- rad52 (DNA recombination mediator Rad52 (previously Rad22)): rad52delta (deletion, gel electrophoresis) PMID:15367656
- swi1 (replication fork protection complex subunit Swi1): swi1delta (deletion, gel electrophoresis) PMID:15367656
- swi3 (replication fork protection complex subunit Swi3): swi3delta (deletion, gel electrophoresis) PMID:15367656
